TG(18:3(9Z,12Z,15Z)/14:0/20:5(5Z,8Z,11Z,14Z,17Z))
Homo sapiens, Harmonizome dataset HMDB Metabolites of Enzymes

Link: http://www.hmdb.ca/metabolites/HMDB55151
Set type: metabolite
Association: protein-metabolite associations by manual literature curation
Measurement: association by literature curation

Genes (34):
APOA1, APOA4, APOA5, APOB, APOC3, APOE, CD36, CEL, CES1, CETP, CPT1A, CPT1B, CPT2, DGAT1, DGAT2, LIPA, LIPC, LIPE, LIPF, LIPG, LPL, MGLL, MOGAT1, MOGAT2, MOGAT3,
MTTP, P4HB, PLB1, PNLIP, PNLIPRP1, PNLIPRP2, PNPLA3, PNPLA4, SLC27A1
